# yolk sac (part 1 of 2)

Organism: Mus musculus
Source: Alliance of Genome Resources curated wild-type expression
Aspect: anatomical structure

Genes expressed here (758):
- 4933427D14Rik: (TS13, RT-PCR)
- Aasdhppt (aminoadipate-semialdehyde dehydrogenase-phosphopantetheinyl transferase): (TS13, RT-PCR)
- Abcg2: (TS12, RT-PCR) PMID:14697368; (TS10, RT-PCR) PMID:14697368; 3 more
- Ablim1: (TS13, RNA in situ) PMID:20487527; (TS11, RNA in situ) PMID:20487527
- Aco1: (TS15, RT-PCR) PMID:16787915
- Acta2: (TS26, immunohistochemistry) PMID:18570254; (TS19, immunohistochemistry) PMID:18570254; 9 more
- Actb (actin, beta): (TS20, RT-PCR) PMID:21401944
- Actr8: (TS13, RT-PCR)
- Adam23: (TS25, RT-PCR) PMID:24589776; (TS13, RT-PCR) PMID:24589776
- Adamts1: (TS16, RNase protection) PMID:12049787; (TS24, RNase protection) PMID:12049787; 4 more
- Adgre1: (TS22, RT-PCR) PMID:23762286; (TS17, RT-PCR) PMID:23762286; 12 more
- Adm: (TS20, northern) PMID:9808778; (TS13, immunohistochemistry) PMID:9808778; 3 more
- Aebp1: (TS15, RT-PCR) PMID:29618843; (TS17, immunohistochemistry) PMID:15749083
- Afp: (TS26, RT-PCR) PMID:22966238; (TS11, RT-PCR) PMID:14697368; 13 more
- Agtr2: (TS17, RT-PCR) PMID:24288149; (TS15, RT-PCR) PMID:24288149
- Ahctf1: (TS17, RT-PCR) PMID:11952839
- Aimp1: (TS19, RNA in situ) PMID:9770485
- Airn: (TS17, RT-PCR) PMID:20168089
- AL023051 (expressed sequence AL023051): (TS14, RNA in situ) PMID:14613977
- Alad: (TS15, RNase protection) PMID:8692689
- Alas2: (TS15, RT-PCR) PMID:16787915
- Alb: (TS15, RT-PCR) PMID:11027604; (TS24, western) PMID:12297623; 1 more
- Alcam: (TS13, immunohistochemistry) PMID:17964124; (TS11, immunohistochemistry) PMID:17964124; 2 more
- Alg14: (TS13, RT-PCR)
- Angpt1 (angiopoietin 1): (TS15, immunohistochemistry) PMID:18206867; (TS15, RT-PCR) PMID:18206867; 6 more
- Angpt2: (TS14, RT-PCR) PMID:10700190; (TS17, RT-PCR) PMID:24019535; 1 more
- Apcdd1: (TS13, RNA in situ) PMID:15465500
- Apln: (TS13, RNA in situ) PMID:17412318
- Apob: (TS17, RT-PCR) PMID:9026532; (TS13, RT-PCR) PMID:9026532; 5 more
- Arf4: (TS15, knock-in reporter) PMID:24586199
- Arhgdib (Rho, GDP dissociation inhibitor beta): (TS14, northern) PMID:7512369
- Arid3b: (TS17, knock-in reporter) PMID:25336743; (TS15, knock-in reporter) PMID:25336743
- Arl8b: (TS13, western) PMID:28827407
- Arnt: (TS15, RNA in situ) PMID:9545558
- Asb4: (TS13, northern) PMID:17636018; (TS17, RT-PCR) PMID:20168089; 1 more
- Ascl2: (TS17, RT-PCR) PMID:20168089
- Atp1b1: (TS13, RNA in situ); (TS13, RNA in situ) PMID:42093611
- Atp2b1: (TS13, RT-PCR)
- Atp6v0a4: (TS24, western) PMID:27368196; (TS24, immunohistochemistry) PMID:27368196
- Atp6v0d2: (TS24, western) PMID:27368196
- Atp6v1c2: (TS24, western) PMID:27368196
- Atp6v1d: (TS24, western) PMID:27368196
- Atp6v1f: (TS24, immunohistochemistry) PMID:27368196
- Axl: (TS13, RT-PCR) PMID:7784083
- Bcas3 (BCAS3 microtubule associated cell migration factor): (TS17, RT-PCR) PMID:16099728; (TS13, RNA in situ) PMID:16099728; 4 more
- Bcl11a: (TS17, RT-PCR) PMID:37744176
- Bcl2a1a: (TS23, RT-PCR) PMID:8952545; (TS25, RT-PCR) PMID:8952545
- Bcl2l1: (TS23, RT-PCR) PMID:8952545; (TS21, RT-PCR) PMID:8952545; 2 more
- Bco1: (TS22, RT-PCR) PMID:21285397; (TS17, RT-PCR) PMID:21285397; 5 more
- Bco2: (TS17, RT-PCR) PMID:21285397; (TS22, RT-PCR) PMID:21285397; 1 more
- Bmp2: (TS17, RT-PCR) PMID:9152011; (TS20, RT-PCR) PMID:9152011; 3 more
- Bmp4: (TS10, RNA in situ) PMID:19393343; (TS13, RNA in situ) PMID:9056639; 6 more
- Bmp6: (TS17, RT-PCR) PMID:9152011; (TS20, RT-PCR) PMID:9152011; 1 more
- Bmp7: (TS11, RNA in situ) PMID:19393343; (TS13, RNA in situ) PMID:7605753; 1 more
- Bmpr1a (bone morphogenetic protein receptor, type 1A): (TS13, RNA in situ) PMID:7750489; (TS19, RT-PCR) PMID:18087045
- Bmpr1b: (TS19, RT-PCR) PMID:18087045; (TS11, RNA in situ) PMID:19393343
- Bmpr2: (TS19, RT-PCR) PMID:18087045; (TS13, RNA in situ) PMID:9303341
- Bmx (BMX non-receptor tyrosine kinase): (TS17, RT-PCR) PMID:9373244; (TS15, RT-PCR) PMID:9373244
- Borcs6: (TS13, RT-PCR)
- Brpf1: (TS16, knock-in reporter) PMID:24646517; (TS15, knock-in reporter) PMID:24646517; 3 more
- Brpf3 (bromodomain and PHD finger containing, 3): (TS15, knock-in reporter) PMID:26677226; (TS22, knock-in reporter) PMID:26677226; 2 more
- Btrc: (TS15, RT-PCR) PMID:26240281
- C2: (TS25, RT-PCR) PMID:8138038; (TS21, RT-PCR) PMID:8138038; 4 more
- C3: (TS21, RT-PCR) PMID:8138038; (TS18, RT-PCR) PMID:8138038; 4 more
- C4b: (TS23, RT-PCR) PMID:8138038; (TS20, RT-PCR) PMID:8138038; 4 more
- Calr: (TS15, immunohistochemistry) PMID:25009997
- Casd1: (TS16, RT-PCR) PMID:12840045; (TS21, RT-PCR) PMID:12840045
- Casp3: (TS17, immunohistochemistry) PMID:29950720; (TS17, immunohistochemistry) PMID:31827281; 1 more
- Cbfb: (TS15, RT-PCR) PMID:9811459
- Ccdc198: (TS13, RNA in situ) PMID:17683524
- Ccdc47 (coiled-coil domain containing 47): (TS15, western) PMID:25009997; (TS15, immunohistochemistry) PMID:25009997; 1 more
- Ccl9: (TS19, RT-PCR) PMID:18087045
- Ccnd3: (TS13, RNA in situ) PMID:9603423
- Ccr1: (TS19, RT-PCR) PMID:18087045
- Ccr3: (TS11, RT-PCR) PMID:9365121; (TS14, RT-PCR) PMID:9365121
- Cd24a: (TS15, RT-PCR) PMID:21530336
- Cd34: (TS18, RT-PCR) PMID:9058795; (TS19, immunohistochemistry) PMID:26206421; 13 more
- Cd81 (CD81 antigen): (TS17, RT-PCR) PMID:20168089
- Cdh1: (TS15, knock-in reporter) PMID:15673570; (TS11, RNA in situ) PMID:15673570; 4 more
- Cdh2: (TS15, immunohistochemistry) PMID:30157281; (TS11, immunohistochemistry) PMID:23521771
- Cdh3: (TS12, immunohistochemistry) PMID:3539943
- Cdh5: (TS20, RT-PCR) PMID:21401944; (TS20, RT-PCR) PMID:25290738; 11 more
- Cdhr5: (TS20, RT-PCR) PMID:12589428; (TS22, RT-PCR) PMID:12589428
- Cdin1: (TS13, RT-PCR)
- Cdkn1a: (TS15, western) PMID:22187428; (TS13, immunohistochemistry) PMID:14627725; 1 more
- Cdkn1c: (TS15, RT-PCR) PMID:22187428; (TS17, RT-PCR) PMID:20168089; 1 more
- Cdkn2a: (TS15, western) PMID:26240281; (TS15, RT-PCR) PMID:26240281
- Ceacam1: (TS19, northern) PMID:2133556
- Cebpg (CCAAT/enhancer binding protein gamma): (TS19, RT-PCR) PMID:11060036
- Chil3: (TS13, immunohistochemistry) PMID:12101265; (TS17, immunohistochemistry) PMID:12101265
- Chst15: (TS13, RNA in situ) PMID:17051481
- Cib1: (TS13, northern) PMID:17975111; (TS15, northern) PMID:17975111
- Cldn5: (TS20, RT-PCR) PMID:21401944
- Cldn6: (TS14, RNA in situ) PMID:14613977; (TS15, RNA in situ) PMID:14613977
- Cldn7 (claudin 7): (TS13, RT-PCR) PMID:15175265
- Cldn9: (TS13, RNA in situ) PMID:17683524
- Clpx: (TS13, RT-PCR)
- Cma1: (TS15, RT-PCR) PMID:16777228; (TS13, RT-PCR) PMID:16777228
- Cmklr2: (TS25, RT-PCR) PMID:24589776; (TS13, RT-PCR) PMID:24589776
- Cnbp: (TS12, RNA in situ)
- Cntn2: (TS15, RT-PCR) PMID:29618843
- Cobll1: (TS13, RNA in situ) PMID:14512015
- Col1a1: (TS17, RT-PCR) PMID:8806434; (TS21, RT-PCR) PMID:8806434; 5 more
- Col2a1: (TS13, RNA in situ) PMID:1879363
- Col4a1: (TS14, RT-PCR) PMID:10700190; (TS11, immunohistochemistry) PMID:21423341
- Col5a1: (TS18, RNA in situ) PMID:15383546
- Col6a1: (TS20, RT-PCR) PMID:8806434; (TS19, RT-PCR) PMID:8806434; 4 more
- Col6a2: (TS19, RT-PCR) PMID:8806434; (TS20, RT-PCR) PMID:8806434; 4 more
- Col6a3: (TS19, RT-PCR) PMID:8806434; (TS21, RT-PCR) PMID:8806434; 3 more
- Colec10: (TS24, RT-PCR) PMID:12450124
- Cpd: (TS25, immunohistochemistry) PMID:17177860; (TS25, RNA in situ) PMID:17177860
- Cpe: (TS25, RNA in situ) PMID:17177860; (TS21, RNA in situ) PMID:17177860; 1 more
- Cpn1: (TS13, RNA in situ) PMID:17683524
- Cpox: (TS14, northern) PMID:7588067
- Cr1l: (TS16, RT-PCR) PMID:8138038; (TS20, RT-PCR) PMID:8138038; 4 more
- Cr2: (TS16, RT-PCR) PMID:8138038; (TS21, RT-PCR) PMID:8138038; 4 more
- Crim1: (TS13, knock-in reporter) PMID:17106887
- Cry2: (TS17, RT-PCR) PMID:20168089
- Csf1: (TS13, RT-PCR) PMID:8896402; (TS15, RT-PCR) PMID:9811459; 1 more
- Csf1r: (TS18, RT-PCR) PMID:10529424; (TS17, immunohistochemistry) PMID:15580571; 12 more
- Csf2ra (colony stimulating factor 2 receptor, alpha, low-affinity (granulocyte-macrophage)): (TS17, RT-PCR) PMID:8777716
- Csf2rb: (TS19, RT-PCR) PMID:16890157; (TS14, RT-PCR) PMID:9324354; 1 more
- Csf3: (TS25, RT-PCR) PMID:8138038; (TS18, RT-PCR) PMID:8138038; 5 more
- Csf3r: (TS15, RT-PCR) PMID:9811459; (TS17, RT-PCR) PMID:8777716; 1 more
- Ctbp2: (TS17, knock-in reporter) PMID:12101226
- Ctla2a: (TS15, RT-PCR) PMID:21530336
- Ctnnb1: (TS20, RT-PCR) PMID:21401944
- Ctsb: (TS19, RNase protection) PMID:10600178; (TS23, RNase protection) PMID:10600178; 3 more
- Ctsh: (TS20, immunohistochemistry) PMID:17500053
- Ctsj: (TS25, RT-PCR) PMID:10510293; (TS23, RT-PCR) PMID:10510293; 2 more
- Ctsl (cathepsin L): (TS21, RNase protection) PMID:10600178; (TS15, RNase protection) PMID:10600178; 4 more
- Cxcl12: (TS22, RT-PCR) PMID:21593423
- Cxcl15: (TS17, immunohistochemistry) PMID:10714680; (TS17, RT-PCR) PMID:10714680; 1 more
- Dab2: (TS15, RNA in situ) PMID:10779506
- Dbr1: (TS13, RT-PCR)
- Dcn: (TS17, RT-PCR) PMID:20168089
- Dctn6: (TS13, RT-PCR)
- Derl1: (TS14, western) PMID:25009997; (TS15, immunohistochemistry) PMID:25009997
- Derl2: (TS14, western) PMID:25009997
- Dgat1: (TS26, RT-PCR) PMID:14668353; (TS15, RT-PCR) PMID:14668353; 1 more
- Dgat2: (TS21, RT-PCR) PMID:14668353; (TS26, RT-PCR) PMID:14668353; 1 more
- Dhfr: (TS21, RNase protection) PMID:1989904
- Dhh: (TS17, RT-PCR) PMID:9152011; (TS20, RT-PCR) PMID:9152011
- Dio3: (TS17, RT-PCR) PMID:20168089
- Dio3os (deiodinase, iodothyronine type III, opposite strand): (TS20, RT-PCR) PMID:16309881; (TS24, RT-PCR) PMID:16309881
- Dkc1: (TS17, RNA in situ) PMID:10903840
- Dlg1: (TS13, knock-in reporter) PMID:11238884
- Dll4: (TS15, knock-in reporter) PMID:15923152; (TS13, knock-in reporter) PMID:15466159; 1 more
- Dnaaf2: (TS13, RT-PCR)
- Drosha (drosha, ribonuclease type III): (TS21, RT-PCR) PMID:12191433
- Dusp6: (TS11, RNA in situ) PMID:12128234
- Dusp8 (dual specificity phosphatase 8): (TS20, RT-PCR) PMID:12589428
- Dvl2: (TS13, RNA in situ) PMID:8887313
- Dync1h1: (TS20, RT-PCR) PMID:16309881; (TS24, RT-PCR) PMID:16309881
- Ecscr: (TS15, RNA in situ) PMID:19416853
- Eea1: (TS15, immunohistochemistry) PMID:30111582
- Eed: (TS17, RT-PCR) PMID:29342143
- Eef1b2: (TS25, RT-PCR) PMID:24589776; (TS13, RT-PCR) PMID:24589776
- Efnb1: (TS11, RNA in situ) PMID:10727869; (TS17, RNA in situ) PMID:10727869; 4 more
- Efnb2: (TS15, RT-PCR) PMID:18206867; (TS17, RT-PCR) PMID:18206867; 1 more
- Egfl7: (TS11, knock-in reporter) PMID:9986727; (TS13, knock-in reporter) PMID:9986727
- Egfr: (TS15, immunohistochemistry) PMID:30157281
- Elavl1 (ELAV like RNA binding protein 1): (TS21, western) PMID:11103939; (TS24, western) PMID:11103939
- Elk3: (TS13, RNA in situ) PMID:11287193
- Elof1: (TS13, RT-PCR)
- Emb: (TS13, RNA in situ) PMID:9639355; (TS13, RNA in situ) PMID:14613977; 1 more
- Emilin1: (TS20, northern) PMID:12475644; (TS24, northern) PMID:12475644; 4 more
- En2: (TS20, northern) PMID:2892757
- Enpp2: (TS13, RT-PCR) PMID:19808661; (TS13, RT-PCR) PMID:16829511; 9 more
- Epas1: (TS15, RT-PCR) PMID:16787915; (TS13, RNA in situ) PMID:9178256; 2 more
- Ephb4: (TS12, knock-in reporter) PMID:23649798; (TS14, knock-in reporter) PMID:10518221; 2 more
- Epo: (TS16, RT-PCR) PMID:11297512; (TS14, RT-PCR) PMID:24309470; 5 more
- Epor: (TS15, RT-PCR) PMID:9811459; (TS15, RT-PCR) PMID:16787915; 3 more
- Erg: (TS13, RNA in situ) PMID:10704859; (TS11, immunohistochemistry) PMID:20030844; 2 more
- Esx1: (TS22, RT-PCR) PMID:9806555
- Ets1: (TS13, northern) PMID:7689222; (TS11, northern) PMID:7689222; 2 more
- Ets2: (TS19, northern) PMID:7689222; (TS15, northern) PMID:7689222; 3 more
- Etv5: (TS12, RNA in situ) PMID:11578874
- Etv6: (TS15, RNA in situ) PMID:9250681; (TS13, RNA in situ) PMID:9250681; 1 more
- Exoc2: (TS13, RT-PCR)
- Ezh1: (TS17, RT-PCR) PMID:29342143
- Ezh2: (TS17, RT-PCR) PMID:29342143
- F10: (TS15, RT-PCR) PMID:11154109; (TS13, RT-PCR) PMID:11154109; 1 more
- F3: (TS14, RT-PCR) PMID:10700190; (TS15, immunohistochemistry) PMID:24879059; 2 more
- Fbxw11: (TS15, RT-PCR) PMID:26240281
- Fbxw7as1: (TS15, immunohistochemistry) PMID:16293765; (TS20, immunohistochemistry) PMID:16293765
- Fgf1: (TS21, northern) PMID:2318343
- Fgf2: (TS14, RT-PCR) PMID:10700190; (TS21, northern) PMID:2318343; 1 more
- Fgf5: (TS21, northern) PMID:2318343
- Fgfr1: (TS15, northern) PMID:8382556
- Fgfr2: (TS15, northern) PMID:8382556
- Fgfr3: (TS15, northern) PMID:8382556
- Flt1 (FMS-like tyrosine kinase 1): (TS23, knock-in reporter) PMID:8875071; (TS17, RT-PCR) PMID:18206867; 13 more
- Flt3l: (TS13, RT-PCR) PMID:8896402; (TS14, northern) PMID:8145851; 1 more
- Flt4 (FMS-like tyrosine kinase 4): (TS26, immunohistochemistry) PMID:18570254; (TS19, immunohistochemistry) PMID:18570254; 4 more
- Flvcr1: (TS11, RNA in situ) PMID:18258918
- Flvcr2: (TS13, RNA in situ) PMID:22008794
- Fn1: (TS20, RT-PCR) PMID:21401944; (TS13, RT-PCR) PMID:15175265; 7 more
- Foxa1: (TS13, RT-PCR) PMID:9152011
- Foxa2 (forkhead box A2): (TS13, RNA in situ) PMID:9152011; (TS15, RT-PCR) PMID:11027604
- Foxf1: (TS15, RNA in situ) PMID:14745957
- Foxf2 (forkhead box F2): (TS15, RNA in situ) PMID:14745957
- Ftcd (formiminotransferase cyclodeaminase): (TS15, immunohistochemistry) PMID:25009997
- Furin: (TS17, RT-PCR) PMID:18206867; (TS15, RT-PCR) PMID:18206867
- Fut4: (TS13, immunohistochemistry) PMID:6113181
- Fzd1 (frizzled class receptor 1): (TS13, RT-PCR) PMID:18800919
- Fzd2: (TS13, RT-PCR) PMID:18800919
- Fzd3 (frizzled class receptor 3): (TS13, RT-PCR) PMID:18800919; (TS18, RT-PCR) PMID:9160667
- Fzd4: (TS18, RT-PCR) PMID:9160667; (TS13, RT-PCR) PMID:18800919
- Fzd5: (TS18, RT-PCR) PMID:9160667; (TS13, RT-PCR) PMID:18800919
- Fzd6: (TS13, RT-PCR) PMID:18800919
- Fzd7: (TS18, RT-PCR) PMID:9160667; (TS13, RT-PCR) PMID:18800919
- Gabpa: (TS22, northern) PMID:15656975; (TS23, northern) PMID:15656975; 1 more
- Gabpb1 (GA repeat binding protein, beta 1): (TS22, northern) PMID:15656975; (TS20, northern) PMID:15656975; 1 more
- Gata1: (TS12, RT-PCR) PMID:14697368; (TS12, RT-PCR) PMID:10529424; 22 more
- Gata2: (TS19, knock-in reporter) PMID:16461905; (TS14, RT-PCR) PMID:9324354; 3 more
- Gata4: (TS13, knock-in reporter) PMID:30530745; (TS11, RT-PCR) PMID:14697368; 5 more
- Gata6: (TS15, RT-PCR) PMID:18206867; (TS17, RT-PCR) PMID:18206867
- Gatm: (TS15, RT-PCR) PMID:12671064; (TS25, northern) PMID:12671064
- Gba1: (TS20, RNA in situ) PMID:11749048; (TS12, RNA in situ) PMID:11749048
- Gclc: (TS24, western) PMID:15336720; (TS24, western) PMID:10966520; 11 more
- Gclm: (TS20, RT-PCR) PMID:15336720; (TS24, western) PMID:10966520; 4 more
- Ggt1: (TS17, immunohistochemistry) PMID:7641802
- Gja4 (gap junction protein, alpha 4): (TS15, RT-PCR) PMID:25802403; (TS13, RT-PCR) PMID:14627725
- Gja5 (gap junction protein, alpha 5): (TS13, RT-PCR) PMID:14627725; (TS15, RT-PCR) PMID:25802403
- Gjb2: (TS26, knock-in reporter) PMID:14686892
- Gkn2: (TS20, RT-PCR) PMID:25290738; (TS22, immunohistochemistry) PMID:25290738; 2 more
- Glrx3: (TS13, RT-PCR)
- Gmfg: (TS15, RNA in situ) PMID:16873721
- Gp1bb: (TS15, immunohistochemistry) PMID:26418893
- Gp5: (TS17, immunohistochemistry) PMID:25995324
- Gprc5b: (TS25, RT-PCR) PMID:17652913; (TS23, RT-PCR) PMID:17652913; 1 more
- Gpx3: (TS15, RNA in situ) PMID:9508085
- Gpx4: (TS11, immunohistochemistry) PMID:12745070; (TS15, immunohistochemistry) PMID:25313597; 2 more
- Gsn: (TS12, RNA in situ) PMID:22008794; (TS13, RNA in situ) PMID:22008794
- Gtf2i: (TS12, immunohistochemistry) PMID:20642858
- Gypa: (TS20, RT-PCR) PMID:15947087; (TS17, RT-PCR) PMID:17675555; 1 more
- H19: (TS20, RNA in situ) PMID:1811930; (TS11, RT-PCR) PMID:7795647; 7 more
- H2-T13 (histocompatibility 2, T region locus 13): (TS22, RT-PCR) PMID:8952960
- Habp2: (TS13, RNA in situ) PMID:17683524
- Hamp: (TS15, RT-PCR) PMID:16787915
- Hand1: (TS13, RT-PCR) PMID:22966238; (TS21, RT-PCR) PMID:22966238; 3 more
- Hand2: (TS13, RT-PCR) PMID:22966238; (TS26, RT-PCR) PMID:22966238; 2 more
- Hba: (TS11, RT-PCR) PMID:16263786; (TS13, RT-PCR) PMID:16263786
- Hba-a1: (TS15, RT-PCR) PMID:8901585; (TS17, RT-PCR) PMID:16002065
- Hba-a2: (TS17, RT-PCR) PMID:16002065
- Hba-x: (TS12, RNA in situ) PMID:7600998; (TS11, RT-PCR) PMID:16263786; 10 more
- Hbb-b1: (TS14, RT-PCR) PMID:10529424; (TS20, RT-PCR) PMID:10529424; 9 more
- Hbb-b2: (TS13, RT-PCR) PMID:16263786; (TS11, RT-PCR) PMID:16263786; 1 more
- Hbb-bh1: (TS18, RT-PCR) PMID:10529424; (TS11, RT-PCR) PMID:16263786; 22 more
- Hbb-y: (TS17, nuclease S1) PMID:15847847; (TS20, RT-PCR) PMID:15947087; 9 more
- Hc: (TS25, RT-PCR) PMID:8138038; (TS16, RT-PCR) PMID:8138038; 4 more
- Hectd4: (TS17, RT-PCR) PMID:20168089
- Hemgn: (TS13, RNA in situ) PMID:11404085
- Hephl1: (TS23, immunohistochemistry) PMID:20685892
- Hes1: (TS17, RT-PCR) PMID:24019535
- Hesx1 (homeobox gene expressed in ES cells): (TS22, RNase protection) PMID:7876132
- Hey1: (TS17, RT-PCR) PMID:18206867; (TS17, RT-PCR) PMID:24019535; 1 more
- Hey2: (TS17, RT-PCR) PMID:24019535
- Hhex: (TS10, immunohistochemistry) PMID:11044484; (TS10, RNA in situ) PMID:9389666; 2 more
- Hif1a: (TS15, RNA in situ) PMID:9545558
- Hjv: (TS15, RT-PCR) PMID:16787915
- Hmox1: (TS17, western) PMID:40468068
- Hnf1a: (TS15, RT-PCR) PMID:11027604; (TS17, RNA in situ) PMID:1685890; 1 more
- Hnf1b (HNF1 homeobox B): (TS12, RNA in situ) PMID:1685890; (TS19, RNA in situ) PMID:1685890
- Hnf4a: (TS15, RT-PCR) PMID:11027604; (TS19, RT-PCR) PMID:25138534
- Hnrnpd: (TS21, western) PMID:11103939; (TS24, western) PMID:11103939
- Hoxa9: (TS11, RT-PCR) PMID:9291463; (TS13, RT-PCR) PMID:9291463
- Hoxb5: (TS21, RNase protection) PMID:1989904
- Hoxb8: (TS17, RT-PCR) PMID:29973370; (TS13, RT-PCR) PMID:29973370; 3 more
- Hoxc9: (TS11, RT-PCR) PMID:9291463; (TS13, RT-PCR) PMID:9291463; 1 more
- Hpn: (TS20, RNA in situ) PMID:12744720
- Hras: (TS22, RT-PCR) PMID:12589428; (TS20, RT-PCR) PMID:12589428
- Hsd17b12: (TS11, knock-in reporter) PMID:20130115; (TS13, knock-in reporter) PMID:20130115
- Hspa1a: (TS21, northern) PMID:3582732; (TS19, nuclease S1) PMID:3582732; 4 more
- Hspa5: (TS14, western) PMID:25009997
- Icam2: (TS13, RT-PCR) PMID:14627725
- Icosl: (TS20, northern) PMID:11390480
- Id1: (TS19, RT-PCR) PMID:24019535
- Ifng: (TS21, RT-PCR) PMID:8138038; (TS16, RT-PCR) PMID:8138038; 4 more
- Igf2: (TS17, RT-PCR) PMID:20168089
- Igf2r: (TS17, RT-PCR) PMID:20168089; (TS20, RT-PCR) PMID:7894489
- Igll1: (TS22, RT-PCR) PMID:9058795
- Ihh (Indian hedgehog): (TS15, RT-PCR) PMID:18206867; (TS17, RT-PCR) PMID:9152011; 4 more
- Ikzf1: (TS15, RT-PCR) PMID:9811459
- Il11ra1: (TS17, RT-PCR) PMID:9073505
- Il11ra2: (TS13, RNA in situ) PMID:7813775
- Il1a: (TS25, RT-PCR) PMID:8138038; (TS23, RT-PCR) PMID:8138038; 4 more
- Il1b: (TS25, RT-PCR) PMID:8138038; (TS20, RT-PCR) PMID:8138038; 4 more
- Il2ra: (TS14, RT-PCR) PMID:9324354
- Il2rg (interleukin 2 receptor, gamma chain): (TS14, RT-PCR) PMID:9324354
- Il3: (TS25, RT-PCR) PMID:8138038; (TS20, RT-PCR) PMID:8138038; 4 more
- Il3ra (interleukin 3 receptor, alpha chain): (TS14, RT-PCR) PMID:9324354; (TS19, RT-PCR) PMID:16890157
- Il4ra: (TS14, RT-PCR) PMID:9324354
- Il6: (TS20, RT-PCR) PMID:8138038; (TS23, RT-PCR) PMID:8138038; 4 more
- Il6ra: (TS14, RT-PCR) PMID:9324354
- Il6st: (TS14, RT-PCR) PMID:9324354
- Il7r: (TS14, RT-PCR) PMID:9324354
- Ilk: (TS20, RT-PCR) PMID:21401944
- Impact: (TS17, RT-PCR) PMID:20168089
- Ing1: (TS16, RNA in situ) PMID:10542254
- Ins1: (TS13, RT-PCR) PMID:9291463; (TS17, RT-PCR) PMID:9291463; 3 more
- Ins2: (TS20, RT-PCR) PMID:7729600; (TS20, RT-PCR) PMID:9291463; 9 more
- Ipo11: (TS13, RT-PCR)
- Ippk: (TS14, knock-in reporter) PMID:15939868
- Ireb2 (iron responsive element binding protein 2): (TS15, RT-PCR) PMID:16787915
- Itga2b: (TS15, RT-PCR) PMID:12755332; (TS19, RT-PCR) PMID:12755332; 10 more
- Itga5: (TS20, RT-PCR) PMID:21401944; (TS14, RT-PCR) PMID:10700190
- Itga6: (TS11, RNA in situ) PMID:8573717
- Itgam: (TS17, RT-PCR) PMID:8777716
- Itgav: (TS14, RT-PCR) PMID:10700190
- Itgb1: (TS20, RT-PCR) PMID:21401944
- Itgb2: (TS17, RT-PCR) PMID:8777716
- Itgb5 (integrin beta 5): (TS19, RNA in situ) PMID:11936189; (TS22, RNA in situ) PMID:11936189; 1 more
- Kcnq1: (TS20, RT-PCR) PMID:9467008; (TS21, RT-PCR) PMID:9467008
- Kdelr3: (TS13, RNA in situ) PMID:22008794; (TS12, RNA in situ) PMID:22008794
- Kdg4: (TS13, RT-PCR) PMID:32987154
- Kdm3a: (TS17, western) PMID:40468068
- Kdm8: (TS13, knock-in reporter) PMID:22402282
- Kdr: (TS15, RT-PCR) PMID:10529424; (TS15, RT-PCR) PMID:18206867; 31 more
- Kit: (TS20, RT-PCR) PMID:9058795; (TS18, RT-PCR) PMID:9058795; 21 more
- Kitl: (TS13, RT-PCR) PMID:8896402; (TS14, RT-PCR) PMID:8896402; 1 more
- Klb: (TS17, RNA in situ) PMID:11044614
- Klf1 (Kruppel-like transcription factor 1 (erythroid)): (TS15, western) PMID:17242208; (TS16, RT-PCR) PMID:15344908; 2 more
- Kmt2a: (TS20, RT-PCR) PMID:27396339; (TS19, RT-PCR) PMID:27396339; 1 more
- Kng1: (TS15, RT-PCR) PMID:29618843
- Kras: (TS26, RT-PCR) PMID:9362444; (TS20, RT-PCR) PMID:9362444; 1 more
- Krt5: (TS22, western) PMID:23911870; (TS20, western) PMID:23911870; 1 more
- Lactb: (TS13, RT-PCR) PMID:32987154
- Lama1: (TS17, RNA in situ) PMID:1292752
- Lamp1: (TS15, immunohistochemistry) PMID:25009997
- Laptm5: (TS15, northern) PMID:8661146
- Lats1: (TS15, RT-PCR) PMID:22187428
- Lif: (TS18, RT-PCR) PMID:8138038; (TS12, RNase protection) PMID:7689430; 7 more
- Lifr: (TS13, RNA in situ) PMID:8843390
- Lin28a: (TS17, immunohistochemistry) PMID:14643679; (TS15, immunohistochemistry) PMID:14643679
- Lmna: (TS15, immunohistochemistry) PMID:2680424; (TS17, immunohistochemistry) PMID:2680424
- Lmo2: (TS15, RT-PCR) PMID:18213587
- Lpar1: (TS17, RT-PCR) PMID:16829511; (TS15, RT-PCR) PMID:16829511; 1 more
- Lpar2: (TS13, RT-PCR) PMID:16829511; (TS17, RT-PCR) PMID:16829511; 1 more
- Lpar3: (TS13, RT-PCR) PMID:16829511; (TS15, RT-PCR) PMID:16829511; 1 more
- Lpar4: (TS17, RT-PCR) PMID:16829511; (TS15, RT-PCR) PMID:16829511; 1 more
- Lrat: (TS20, RT-PCR) PMID:18093970; (TS22, RT-PCR) PMID:18093970; 1 more
- Lrp5: (TS13, RT-PCR) PMID:18800919
- Lrp6: (TS13, RT-PCR) PMID:18800919
- Lrrk2: (TS11, RNA in situ) PMID:23675505
- Lta: (TS16, RT-PCR) PMID:8138038; (TS18, RT-PCR) PMID:8138038; 4 more
- Ly76 (lymphocyte antigen 76): (TS15, immunohistochemistry) PMID:39094818; (TS15, immunohistochemistry) PMID:11744703; 3 more
- Ly96: (TS11, immunohistochemistry) PMID:10891475; (TS13, immunohistochemistry) PMID:10891475; 1 more
- Lyve1: (TS17, immunohistochemistry) PMID:18570254; (TS26, immunohistochemistry) PMID:18570254; 3 more
- Lyz2: (TS17, RNA in situ) PMID:10381505
- Mafk: (TS15, RT-PCR) PMID:11136972
- Map1lc3a: (TS15, RT-PCR) PMID:25138534; (TS17, RT-PCR) PMID:25138534; 2 more
- Map3k2: (TS14, RT-PCR) PMID:10700190
- Map3k3: (TS14, RT-PCR) PMID:10700190
- Mas1: (TS20, RT-PCR) PMID:7894489; (TS18, RT-PCR) PMID:7894489; 2 more
- Mbnl1: (TS15, RT-PCR) PMID:18213587
- Mcm5: (TS13, RNA in situ) PMID:9601985
- Mcrs1: (TS13, RT-PCR)
- Mdk: (TS19, immunohistochemistry) PMID:8537330; (TS23, northern) PMID:8537330; 3 more
- Med20: (TS13, RT-PCR)
- Meg3: (TS17, RT-PCR) PMID:20168089; (TS13, RNA in situ) PMID:9626496
- Mepce: (TS13, RT-PCR)
- Mertk: (TS13, RT-PCR) PMID:7784083
- Mest: (TS17, RT-PCR) PMID:20168089; (TS25, RT-PCR) PMID:9601990
- Mir144: (TS17, RT-PCR) PMID:37744176
- Mir17: (TS15, RT-PCR) PMID:22187428
- Mir19a: (TS15, RT-PCR) PMID:22187428
- Mir19b-1: (TS15, RT-PCR) PMID:22187428
- Mir19b-2: (TS15, RT-PCR) PMID:22187428
- Mir25: (TS15, RT-PCR) PMID:22187428
- Mir290a: (TS23, RT-PCR) PMID:28935707; (TS20, RT-PCR) PMID:28935707; 2 more
- Mir291b: (TS17, RT-PCR) PMID:28935707; (TS26, RT-PCR) PMID:28935707; 2 more
- Mir292: (TS26, RT-PCR) PMID:28935707; (TS20, RT-PCR) PMID:28935707; 2 more
- Mir293: (TS26, RT-PCR) PMID:28935707; (TS17, RT-PCR) PMID:28935707; 2 more
- Mir294: (TS17, RT-PCR) PMID:28935707; (TS20, RT-PCR) PMID:28935707; 2 more

Identifier: EMAPA:16085
Parent terms: part of extraembryonic component
Child terms with annotated genes: yolk sac endoderm (164); yolk sac mesoderm (90); primordial germ cell of yolk sac (2); yolk sac mesenchyme (148); yolk sac blood vessel (53)
